Organism: Mus musculus
Source: TransmiR v3, ChIP-seq

Level 1: binding at a predicted promoter (128):
mmu-mir-101c mmu-mir-107 mmu-mir-12181 mmu-mir-12191 mmu-mir-12192 mmu-mir-12194 mmu-mir-12197 mmu-mir-12200 mmu-mir-12201 mmu-mir-12203 mmu-mir-12205 mmu-mir-1231 mmu-mir-124-2 mmu-mir-124b mmu-mir-125b-2 mmu-mir-1271 mmu-mir-128-2 mmu-mir-129b mmu-mir-17 mmu-mir-182 mmu-mir-183 mmu-mir-1843b mmu-mir-185 mmu-mir-187 mmu-mir-18a
mmu-mir-1900 mmu-mir-1901 mmu-mir-1911 mmu-mir-1931 mmu-mir-1932 mmu-mir-1945 mmu-mir-1946b mmu-mir-195a mmu-mir-196a-1 mmu-mir-196b mmu-mir-1970b mmu-mir-1970c mmu-mir-19a mmu-mir-19b-1 mmu-mir-1b mmu-mir-203b mmu-mir-204 mmu-mir-20a mmu-mir-21c mmu-mir-23b mmu-mir-24-1 mmu-mir-27b mmu-mir-3065 mmu-mir-3080 mmu-mir-3083
mmu-mir-3083b mmu-mir-3086 mmu-mir-3092 mmu-mir-3105 mmu-mir-331 mmu-mir-3471-1 mmu-mir-3473c mmu-mir-3473d mmu-mir-3474 mmu-mir-383 mmu-mir-3968 mmu-mir-483 mmu-mir-488 mmu-mir-497a mmu-mir-5104b mmu-mir-5119 mmu-mir-5126 mmu-mir-5129 mmu-mir-5135 mmu-mir-5615-1 mmu-mir-5620 mmu-mir-5627 mmu-mir-598 mmu-mir-615 mmu-mir-6236
mmu-mir-6352 mmu-mir-6369 mmu-mir-6372 mmu-mir-6387 mmu-mir-6402 mmu-mir-6546 mmu-mir-690 mmu-mir-6911 mmu-mir-6913 mmu-mir-6914 mmu-mir-6915 mmu-mir-6928 mmu-mir-6956 mmu-mir-6980 mmu-mir-6981 mmu-mir-6990 mmu-mir-6993 mmu-mir-6995 mmu-mir-7004 mmu-mir-701 mmu-mir-7011 mmu-mir-7025 mmu-mir-7040 mmu-mir-7042 mmu-mir-7052
mmu-mir-7093 mmu-mir-721 mmu-mir-7213 mmu-mir-7227 mmu-mir-7235 mmu-mir-7239 mmu-mir-7240 mmu-mir-743a mmu-mir-743b mmu-mir-7578 mmu-mir-760 mmu-mir-7687 mmu-mir-7a-2 mmu-mir-804 mmu-mir-8097 mmu-mir-8099-1 mmu-mir-8105 mmu-mir-8109 mmu-mir-8111 mmu-mir-8114 mmu-mir-8120 mmu-mir-9-2 mmu-mir-92a-1 mmu-mir-96 mmu-mir-9718
mmu-mir-9b-1 mmu-mir-9b-2 mmu-mir-9b-3

Level 2: binding at a promoter supported by high-throughput data (431):
mmu-let-7b, mmu-let-7c-2, mmu-let-7f-2, mmu-mir-101b, mmu-mir-103-2, mmu-mir-10a, mmu-mir-10b, mmu-mir-1190, mmu-mir-1191b, mmu-mir-1199, mmu-mir-1224, mmu-mir-124-1, mmu-mir-124-3, mmu-mir-1247, mmu-mir-1249, mmu-mir-1264, mmu-mir-128-1, mmu-mir-129-1, mmu-mir-1291, mmu-mir-1298, mmu-mir-132, mmu-mir-133a-2, mmu-mir-135a-1, mmu-mir-135b, mmu-mir-137,
mmu-mir-139, mmu-mir-147, mmu-mir-148a, mmu-mir-149, mmu-mir-151, mmu-mir-152, mmu-mir-153, mmu-mir-155, mmu-mir-15a, mmu-mir-16-1, mmu-mir-1668, mmu-mir-181c, mmu-mir-181d, mmu-mir-1843a, mmu-mir-188, mmu-mir-1893, mmu-mir-1894, mmu-mir-1895, mmu-mir-1898, mmu-mir-1902, mmu-mir-1903, mmu-mir-1912, mmu-mir-1927, mmu-mir-1929, mmu-mir-1933,
mmu-mir-1938, mmu-mir-193a, mmu-mir-193b, mmu-mir-1942, mmu-mir-1947, mmu-mir-1948, mmu-mir-1960, mmu-mir-1962, mmu-mir-1966, mmu-mir-1968, mmu-mir-1981, mmu-mir-1982, mmu-mir-199b, mmu-mir-1a-1, mmu-mir-203, mmu-mir-207, mmu-mir-212, mmu-mir-2137, mmu-mir-218-2, mmu-mir-219a-2, mmu-mir-21b, mmu-mir-22, mmu-mir-23a, mmu-mir-24-2, mmu-mir-26a-1,
mmu-mir-27a, mmu-mir-297a-2, mmu-mir-297a-3, mmu-mir-297a-4, mmu-mir-297b, mmu-mir-297c, mmu-mir-29b-2, mmu-mir-29c, mmu-mir-3058, mmu-mir-3060, mmu-mir-3061, mmu-mir-3063, mmu-mir-3064, mmu-mir-3067, mmu-mir-3068, mmu-mir-3069, mmu-mir-3075, mmu-mir-3077, mmu-mir-3078, mmu-mir-3081, mmu-mir-3082, mmu-mir-3084-1, mmu-mir-3084-2, mmu-mir-3087, mmu-mir-3093,
mmu-mir-3094, mmu-mir-3095, mmu-mir-3097, mmu-mir-30a, mmu-mir-30c-1, mmu-mir-30c-2, mmu-mir-30d, mmu-mir-30e, mmu-mir-31, mmu-mir-3102, mmu-mir-3103, mmu-mir-3104, mmu-mir-3106, mmu-mir-3108, mmu-mir-3109, mmu-mir-3113, mmu-mir-3154, mmu-mir-320, mmu-mir-322, mmu-mir-326, mmu-mir-335, mmu-mir-338, mmu-mir-339, mmu-mir-340, mmu-mir-342,
mmu-mir-345, mmu-mir-346, mmu-mir-3472, mmu-mir-3473e, mmu-mir-3473f, mmu-mir-3473g, mmu-mir-34b, mmu-mir-34c, mmu-mir-351, mmu-mir-3535, mmu-mir-3547, mmu-mir-3552, mmu-mir-3572, mmu-mir-362, mmu-mir-365-1, mmu-mir-374b, mmu-mir-375, mmu-mir-378a, mmu-mir-3967, mmu-mir-3971, mmu-mir-421, mmu-mir-423, mmu-mir-448, mmu-mir-449a, mmu-mir-449b,
mmu-mir-449c, mmu-mir-450a-1, mmu-mir-450a-2, mmu-mir-450b, mmu-mir-455, mmu-mir-466a, mmu-mir-466b-1, mmu-mir-466b-2, mmu-mir-466b-3, mmu-mir-466b-4, mmu-mir-466b-5, mmu-mir-466b-6, mmu-mir-466b-7, mmu-mir-466b-8, mmu-mir-466c-1, mmu-mir-466c-2, mmu-mir-466c-3, mmu-mir-466d, mmu-mir-466e, mmu-mir-466f-1, mmu-mir-466f-2, mmu-mir-466f-3, mmu-mir-466g, mmu-mir-466h, mmu-mir-466l,
mmu-mir-466m, mmu-mir-466n, mmu-mir-466o, mmu-mir-466p, mmu-mir-466q, mmu-mir-467a-1, mmu-mir-467a-10, mmu-mir-467a-2, mmu-mir-467a-3, mmu-mir-467a-4, mmu-mir-467a-5, mmu-mir-467a-6, mmu-mir-467a-7, mmu-mir-467a-8, mmu-mir-467a-9, mmu-mir-467b, mmu-mir-467c, mmu-mir-467d, mmu-mir-467e, mmu-mir-486a, mmu-mir-486b, mmu-mir-489, mmu-mir-490, mmu-mir-491, mmu-mir-500,
mmu-mir-501, mmu-mir-503, mmu-mir-504, mmu-mir-5046, mmu-mir-5100, mmu-mir-5101, mmu-mir-5106, mmu-mir-5120, mmu-mir-5122, mmu-mir-5123, mmu-mir-5125, mmu-mir-5128, mmu-mir-5130, mmu-mir-5131, mmu-mir-5133, mmu-mir-532, mmu-mir-542, mmu-mir-551b, mmu-mir-5616, mmu-mir-5617, mmu-mir-5619, mmu-mir-5623, mmu-mir-5624, mmu-mir-5709, mmu-mir-5710,
mmu-mir-574, mmu-mir-592, mmu-mir-6241, mmu-mir-6335, mmu-mir-6336, mmu-mir-6368, mmu-mir-6371, mmu-mir-6374, mmu-mir-6384, mmu-mir-6391, mmu-mir-6392, mmu-mir-6394, mmu-mir-6399, mmu-mir-6403, mmu-mir-6405, mmu-mir-6418, mmu-mir-652, mmu-mir-653, mmu-mir-6538, mmu-mir-6539, mmu-mir-664, mmu-mir-669a-1, mmu-mir-669a-10, mmu-mir-669a-11, mmu-mir-669a-12,
mmu-mir-669a-2, mmu-mir-669a-3, mmu-mir-669a-4, mmu-mir-669a-5, mmu-mir-669a-6, mmu-mir-669a-7, mmu-mir-669a-8, mmu-mir-669a-9, mmu-mir-669b, mmu-mir-669c, mmu-mir-669d, mmu-mir-669d-2, mmu-mir-669e, mmu-mir-669f, mmu-mir-669g, mmu-mir-669h, mmu-mir-669i, mmu-mir-669j, mmu-mir-669k, mmu-mir-669l, mmu-mir-669m-1, mmu-mir-669m-2, mmu-mir-669o, mmu-mir-669p-1, mmu-mir-669p-2,
mmu-mir-672, mmu-mir-677, mmu-mir-681, mmu-mir-686, mmu-mir-687, mmu-mir-688, mmu-mir-6896, mmu-mir-6898, mmu-mir-6899, mmu-mir-6901, mmu-mir-6905, mmu-mir-6906, mmu-mir-6907, mmu-mir-6908, mmu-mir-6909, mmu-mir-691, mmu-mir-6910, mmu-mir-6912, mmu-mir-6917, mmu-mir-6919, mmu-mir-692-1, mmu-mir-692-2, mmu-mir-692-3, mmu-mir-6920, mmu-mir-6925,
mmu-mir-6926, mmu-mir-6934, mmu-mir-6939, mmu-mir-694, mmu-mir-6940, mmu-mir-6941, mmu-mir-6944, mmu-mir-6945, mmu-mir-6947, mmu-mir-6948, mmu-mir-6950, mmu-mir-6952, mmu-mir-6953, mmu-mir-6958, mmu-mir-6962, mmu-mir-6963, mmu-mir-6964, mmu-mir-6967-1, mmu-mir-6973b, mmu-mir-6974, mmu-mir-6976, mmu-mir-6977, mmu-mir-6984, mmu-mir-6985, mmu-mir-6987,
mmu-mir-6988, mmu-mir-6989, mmu-mir-6991, mmu-mir-6996, mmu-mir-6997, mmu-mir-6999, mmu-mir-7000, mmu-mir-7001, mmu-mir-7005, mmu-mir-7006, mmu-mir-7008, mmu-mir-7010, mmu-mir-7015, mmu-mir-7017, mmu-mir-7018, mmu-mir-7019, mmu-mir-7020, mmu-mir-7021, mmu-mir-7023, mmu-mir-7024, mmu-mir-7026, mmu-mir-7031, mmu-mir-7032, mmu-mir-7033, mmu-mir-7036b,
mmu-mir-7039, mmu-mir-7041, mmu-mir-7043, mmu-mir-7044, mmu-mir-7045, mmu-mir-7046, mmu-mir-7047, mmu-mir-705, mmu-mir-7050, mmu-mir-7055, mmu-mir-7056, mmu-mir-7057, mmu-mir-7061, mmu-mir-7063, mmu-mir-7065, mmu-mir-7068, mmu-mir-7073, mmu-mir-7074, mmu-mir-7077, mmu-mir-7078, mmu-mir-7079, mmu-mir-708, mmu-mir-7080, mmu-mir-7081, mmu-mir-7082,
mmu-mir-7086, mmu-mir-7087, mmu-mir-709, mmu-mir-7090, mmu-mir-7116, mmu-mir-7117, mmu-mir-7118, mmu-mir-717, mmu-mir-719, mmu-mir-7212, mmu-mir-7219, mmu-mir-7224, mmu-mir-7225, mmu-mir-7226, mmu-mir-7231, mmu-mir-7236, mmu-mir-7237, mmu-mir-7238, mmu-mir-7243, mmu-mir-761, mmu-mir-763, mmu-mir-764, mmu-mir-7652, mmu-mir-7655, mmu-mir-7657,
mmu-mir-7659, mmu-mir-7662, mmu-mir-7663, mmu-mir-7664, mmu-mir-7665, mmu-mir-7666, mmu-mir-7670, mmu-mir-7672, mmu-mir-7673, mmu-mir-7674, mmu-mir-7675, mmu-mir-7677, mmu-mir-7682, mmu-mir-7a-1, mmu-mir-8090, mmu-mir-8095, mmu-mir-8100, mmu-mir-8101, mmu-mir-8104, mmu-mir-8106, mmu-mir-8107, mmu-mir-8108, mmu-mir-8116, mmu-mir-8118, mmu-mir-873a,
mmu-mir-876, mmu-mir-879, mmu-mir-9-1, mmu-mir-9-3, mmu-mir-92b, mmu-mir-98

Transcription factor: Ezh2 (enhancer of zeste 2 polycomb repressive complex 2 subunit)
